microRNA set: TMEM128
Species: Homo sapiens
Database: miEAA, NPInter mature

microRNAs (65):
hsa-miR-105-3p hsa-miR-106a-3p hsa-miR-106b-3p hsa-miR-124-3p hsa-miR-1245a hsa-miR-1255a hsa-miR-1255b-5p hsa-miR-130a-3p hsa-miR-1323 hsa-miR-133a-3p hsa-miR-133b hsa-miR-138-2-3p hsa-miR-142-3p hsa-miR-154-3p hsa-miR-17-3p hsa-miR-1912-3p hsa-miR-2054 hsa-miR-20a-3p hsa-miR-20b-3p hsa-miR-23a-3p hsa-miR-23b-3p hsa-miR-29b-1-5p hsa-miR-302a-3p hsa-miR-3121-3p hsa-miR-3130-3p
hsa-miR-3161 hsa-miR-3163 hsa-miR-3171 hsa-miR-320a-3p hsa-miR-320b hsa-miR-320c hsa-miR-320d hsa-miR-320e hsa-miR-335-3p hsa-miR-340-3p hsa-miR-380-3p hsa-miR-412-3p hsa-miR-4251 hsa-miR-4275 hsa-miR-466 hsa-miR-487a-3p hsa-miR-493-3p hsa-miR-494-3p hsa-miR-506-3p hsa-miR-519d-3p hsa-miR-520g-3p hsa-miR-520h hsa-miR-526b-3p hsa-miR-539-5p hsa-miR-548a-3p
hsa-miR-548c-3p hsa-miR-548d-3p hsa-miR-548e-3p hsa-miR-548n hsa-miR-548o-3p hsa-miR-548t-5p hsa-miR-570-3p hsa-miR-577 hsa-miR-579-3p hsa-miR-628-3p hsa-miR-630 hsa-miR-7-2-3p hsa-miR-770-5p hsa-miR-9-3p hsa-miR-93-3p
